# enzyme linked receptor protein signaling pathway (GO:0007167)

Organism: Drosophila melanogaster
Source: FlyEnrichr library GO Biological Process 2018
Set type: genes annotated to a Gene Ontology biological process

Genes (20):
Abl, Ack, Btk, CG15529, ckn, Csk, exp, FER, Gp150, mask, msk, p130CAS, reb, sel, Shc, Src42A, Src64B, sty, Tie, Wsck
